Phenotype: abnormal freezing behavior
Species: Mus musculus
Database: Mouse Genome Informatics, Mammalian Phenotype annotations of single-gene genotypes
Description: any anomaly in the behavior defined as total cessation of movement apart from respiration or eye movement with the animal remaining alert with strong muscle tone; typically a response to potential danger
Identifier: MP:0020420
Synonyms: abnormal freezing behaviour
Parent terms: is a abnormal fear/anxiety-related behavior
Child terms with annotated genes: increased freezing behavior (128); decreased freezing behavior (13)

Genes whose perturbation gives this phenotype (32):
- Rnf10 (ring finger protein 10): Rnf10<tm1b(KOMP)Wtsi>/Rnf10<tm1b(KOMP)Wtsi>
- Nxn (nucleoredoxin): Nxn<tm1b(EUCOMM)Wtsi>/Nxn<+>
- Casq1 (calsequestrin 1): Casq1<tm1b(EUCOMM)Wtsi>/Casq1<tm1b(EUCOMM)Wtsi>
- Gria1 (glutamate receptor, ionotropic, AMPA1 (alpha 1)): Gria1<em1(IMPC)H>/Gria1<em1(IMPC)H>
- Dhrs7b (dehydrogenase/reductase 7B): Dhrs7b<em1(IMPC)Mbp>/Dhrs7b<+>
- Id3 (inhibitor of DNA binding 3): Id3<em1(IMPC)Mbp>/Id3<em1(IMPC)Mbp>
- Timm13 (translocase of inner mitochondrial membrane 13): Timm13<em1(IMPC)Tcp>/Timm13<+>
- Serac1 (serine active site containing 1): Serac1<em1(IMPC)Tcp>/Serac1<em1(IMPC)Tcp>
- Cdk8 (cyclin dependent kinase 8): Cdk8<tm1b(EUCOMM)Hmgu>/Cdk8<+>
- Arid1b (AT-rich interaction domain 1B): Arid1b<em1(IMPC)Tcp>/Arid1b<+>
- Hormad2 (HORMA domain containing 2): Hormad2<em1(IMPC)Ccpcz>/Hormad2<em1(IMPC)Ccpcz>
- Ctsa (cathepsin A): Ctsa<tm2b(EUCOMM)Hmgu>/Ctsa<tm2b(EUCOMM)Hmgu>
- Ubqln4 (ubiquilin 4): Ubqln4<em1(IMPC)Mbp>/Ubqln4<em1(IMPC)Mbp>
- Fut4 (fucosyltransferase 4): Fut4<em1(IMPC)Ics>/Fut4<em1(IMPC)Ics>
- Rab39b (RAB39B, member RAS oncogene family): Rab39b<em1(IMPC)Tcp>/Rab39b<em1(IMPC)Tcp>
- Ap4e1 (adaptor-related protein complex AP-4, epsilon 1): Ap4e1<tm1b(KOMP)Wtsi>/Ap4e1<tm1b(KOMP)Wtsi>
- Bphl (biphenyl hydrolase like): Bphl<tm1b(EUCOMM)Hmgu>/Bphl<tm1b(EUCOMM)Hmgu>
- Cpne1 (copine I): Cpne1<em1(IMPC)Kmpc>/Cpne1<em1(IMPC)Kmpc>
- Nab2 (Ngfi-A binding protein 2): Nab2<tm1b(EUCOMM)Hmgu>/Nab2<tm1b(EUCOMM)Hmgu>
- Aadacl4 (arylacetamide deacetylase like 4): Aadacl4<em1(IMPC)Ccpcz>/Aadacl4<em1(IMPC)Ccpcz>
- Hs3st3b1 (heparan sulfate (glucosamine) 3-O-sulfotransferase 3B1): Hs3st3b1<em2(IMPC)Mbp>/Hs3st3b1<em2(IMPC)Mbp>
- Tmem225 (transmembrane protein 225): Tmem225<em1(IMPC)Mbp>/Tmem225<em1(IMPC)Mbp>
- Prkab1 (protein kinase, AMP-activated, beta 1 non-catalytic subunit): Prkab1<tm1b(KOMP)Wtsi>/Prkab1<tm1b(KOMP)Wtsi>
- Trappc2l (trafficking protein particle complex 2L): Trappc2l<em1(IMPC)Mbp>/Trappc2l<em1(IMPC)Mbp>
- Sugp1 (SURP and G patch domain containing 1): Sugp1<em1(IMPC)Mbp>/Sugp1<+>
- Arb2a (ARB2 cotranscriptional regulator A): Arb2a<em2(IMPC)Ccpcz>/Arb2a<em2(IMPC)Ccpcz>
- Cacna2d1 (calcium channel, voltage-dependent, alpha2/delta subunit 1): Cacna2d1<em1(IMPC)Mbp>/Cacna2d1<em1(IMPC)Mbp>
- Pcsk1 (proprotein convertase subtilisin/kexin type 1): Pcsk1<tm1b(EUCOMM)Wtsi>/Pcsk1<+>
- Fzd1 (frizzled class receptor 1): Fzd1<em1(IMPC)Mbp>/Fzd1<em1(IMPC)Mbp>
- Spn (sialophorin): Spn<em1(IMPC)Ics>/Spn<em1(IMPC)Ics>
- Zc2hc1a (zinc finger, C2HC-type containing 1A): Zc2hc1a<em1(IMPC)Ccpcz>/Zc2hc1a<em1(IMPC)Ccpcz>
- Il2ra (interleukin 2 receptor, alpha chain): Il2ra<tm1b(EUCOMM)Wtsi>/Il2ra<tm1b(EUCOMM)Wtsi>

Further genes annotated to more specific terms (131):
- Ablim3 (actin binding LIM protein family, member 3)
- Acot3 (acyl-CoA thioesterase 3)
- Adgb (androglobin)
- Adora2a (adenosine A2a receptor)
- Adprhl1 (ADP-ribosylhydrolase like 1)
- Aff4 (AF4/FMR2 family, member 4)
- Agbl4 (ATP/GTP binding protein-like 4)
- Agtrap (angiotensin II, type I receptor-associated protein)
- Ajuba (ajuba LIM protein)
- Anapc7 (anaphase promoting complex subunit 7)
- Anxa13 (annexin A13)
- Aopep (aminopeptidase O)
- Ap5m1 (adaptor-related protein complex 5, mu 1 subunit)
- Arhgef16 (Rho guanine nucleotide exchange factor 16)
- Asic2 (acid-sensing ion channel 2)
- Aspscr1 (ASPSCR1 tether for SLC2A4, UBX domain containing)
- Atxn7l2 (ataxin 7-like 2)
- Babam1 (BRISC and BRCA1 A complex member 1)
- Bmpr1b (bone morphogenetic protein receptor, type 1B)
- Brap (BRCA1 associated protein)
- C4b (complement C4B)
- Cacna1a (calcium channel, voltage-dependent, P/Q type, alpha 1A subunit)
- Cacna1c (calcium channel, voltage-dependent, L type, alpha 1C subunit)
- Camkv (CaM kinase-like vesicle-associated)
- Card11 (caspase recruitment domain family, member 11)
- Cdyl2 (chromodomain protein, Y chromosome-like 2)
- Cimip7 (ciliary microtubule inner protein 7)
- Clcn6 (chloride channel, voltage-sensitive 6)
- Cog5 (component of oligomeric golgi complex 5)
- Col17a1 (collagen, type XVII, alpha 1)
- Col26a1 (collagen, type XXVI, alpha 1)
- Creb3l2 (cAMP responsive element binding protein 3-like 2)
- Crlf2 (cytokine receptor-like factor 2)
- Dcaf8 (DDB1 and CUL4 associated factor 8)
- Ddx24 (DEAD box helicase 24)
- Dennd5b (DENN domain containing 5B)
- Dipk2b (divergent protein kinase domain 2B)
- Dlx3 (distal-less homeobox 3)
- Duox2 (dual oxidase 2)
- Enpp1 (ectonucleotide pyrophosphatase/phosphodiesterase 1)
- Fa2h (fatty acid 2-hydroxylase)
- Faf1 (Fas-associated factor 1)
- Fam135a (family with sequence similarity 135, member A)
- Fbxo5 (F-box protein 5)
- Fgf23 (fibroblast growth factor 23)
- Fhod3 (formin homology 2 domain containing 3)
- Fndc3a (fibronectin type III domain containing 3A)
- Fnip1 (folliculin interacting protein 1)
- Foxn4 (forkhead box N4)
- Fras1 (Fraser extracellular matrix complex subunit 1)
- Glrb (glycine receptor, beta subunit)
- Gnpat (glyceronephosphate O-acyltransferase)
- Gpatch4 (G patch domain containing 4)
- Gpr160 (G protein-coupled receptor 160)
- Grhl2 (grainyhead like transcription factor 2)
- Grk3 (G protein-coupled receptor kinase 3)
- H1f0 (H1.0 linker histone)
- Hhatl (hedgehog acyltransferase-like)
- Hpca (hippocalcin)
- Il17a (interleukin 17A)
- Insig1 (insulin induced gene 1)
- Irag1 (inositol 1,4,5-triphosphate receptor associated 1)
- Irs1 (insulin receptor substrate 1)
- Kbtbd11 (kelch repeat and BTB (POZ) domain containing 11)
- Kcnn4 (potassium intermediate/small conductance calcium-activated channel, subfamily N, member 4)
- Letmd1 (LETM1 domain containing 1)
- Lrfn2 (leucine rich repeat and fibronectin type III domain containing 2)
- Lrrc17 (leucine rich repeat containing 17)
- Ltn1 (listerin E3 ubiquitin protein ligase 1)
- Maf (MAF bZIP transcription factor)
- Maged1 (MAGE family member D1)
- Marchf6 (membrane associated ring-CH-type finger 6)
- Mboat2 (membrane bound O-acyltransferase domain containing 2)
- Mex3b (mex3 RNA binding family member B)
- Mgrn1 (mahogunin, ring finger 1)
- Mid1 (midline 1)
- Mov10 (Mov10 RISC complex RNA helicase)
- Nav1 (neuron navigator 1)
- Ndrg3 (N-myc downstream regulated gene 3)
- Nhlrc3 (NHL repeat containing 3)
- Nkapd1 (NKAP domain containing 1)
- Nlgn2 (neuroligin 2)
- Npr2 (natriuretic peptide receptor 2)
- Nub1 (negative regulator of ubiquitin-like proteins 1)
- Nufip1 (nuclear FMR1 interacting protein 1)
- Or5ar1 (olfactory receptor family 5 subfamily AR member 1)
- Pald1 (phosphatase domain containing, paladin 1)
- Pank2 (pantothenate kinase 2)
- Paxx (non-homologous end joining factor)
- Pdxdc1 (pyridoxal-dependent decarboxylase domain containing 1)
- Phf20l1 (PHD finger protein 20-like 1)
- Prdm8 (PR domain containing 8)
- Prkra (protein kinase, interferon inducible double stranded RNA dependent activator)
- Psd3 (pleckstrin and Sec7 domain containing 3)
- Retreg2 (reticulophagy regulator family member 2)
- Rgs2 (regulator of G-protein signaling 2)
- Rnase11 (ribonuclease, RNase A family, 11 (non-active))
- Rnf5 (ring finger protein 5)
- Rpe (ribulose-5-phosphate-3-epimerase)
- Rtl3 (retrotransposon Gag like 3)
- Rtl5 (retrotransposon Gag like 5)
- Rufy4 (RUN and FYVE domain containing 4)
- Sack1h (scaffolding CK1 anchoring protein H)
- Setd1a (SET domain containing 1A)
- Setd3 (SET domain containing 3)
- Sfmbt2 (Scm-like with four mbt domains 2)
- Sgce (sarcoglycan, epsilon)
- Skic3 (SKI3 subunit of superkiller complex)
- Slc2a13 (solute carrier family 2 (facilitated glucose transporter), member 13)
- Sox14 (SRY (sex determining region Y)-box 14)
- Sox4 (SRY (sex determining region Y)-box 4)
- Spag11a (sperm associated antigen 11A)
- Spred1 (sprouty protein with EVH-1 domain 1, related sequence)
- Spred3 (sprouty-related EVH1 domain containing 3)
- Sstr1 (somatostatin receptor 1)
- Swsap1 (SWIM type zinc finger 7 associated protein 1)
- Taar8b (trace amine-associated receptor 8B)
- Tafa1 (TAFA chemokine like family member 1)
- Tafa2 (TAFA chemokine like family member 2)
- Tcf25 (transcription factor 25 (basic helix-loop-helix))
- Tent5a (terminal nucleotidyltransferase 5A)
- Timp4 (tissue inhibitor of metalloproteinase 4)
- Tmem237 (transmembrane protein 237)
- Tmem255a (transmembrane protein 255A)
- Tnip1 (TNFAIP3 interacting protein 1)
- Tor1a (torsin family 1, member A (torsin A))
- Upf3b (UPF3 regulator of nonsense transcripts homolog B (yeast))
- Vps37a (vacuolar protein sorting 37A)
- Wiz (widely-interspaced zinc finger motifs)
- Wrn (Werner syndrome RecQ like helicase)
- Zbtb16 (zinc finger and BTB domain containing 16)
